axon terminus
Danio rerio, Gene Ontology annotations

Terminal inflated portion of the axon, containing the specialized apparatus necessary to release neurotransmitters. The axon terminus is considered to be the whole region of thickening and the terminal button is a specialized region of it.

Identifier: GO:0043679
Synonyms: axon terminal; nerve ending
Parent terms: is a neuron projection terminus; is a presynapse; part of distal axon
Child terms with annotated genes: terminal bouton (7)
Aspect: cellular component
Evidence codes: IBA biological aspect of ancestor; IDA direct assay

Genes annotated directly (1):
- il1rapl1b (interleukin 1 receptor accessory protein like 1b): located in, IDA PMID:18657618

Genes annotated directly: is active in, IBA (8):
- kcnc3b (potassium voltage-gated channel subfamily C member 3b)
- kcna2a
- nts (neurotensin)
- crhr2 (corticotropin releasing hormone receptor 2)
- cdh8 (cadherin 8)
- si:ch73-334d15.4 (si:ch73-334d15.4)
- kcnc1b (potassium voltage-gated channel subfamily C member 1b)
- sncgb (synuclein, gamma b (breast cancer-specific protein 1))

Further genes annotated to more specific terms (7):
calb1, cplx1, napbb, scgn, slc18a2, slc18a3a, slc18a3b
